Organism: Homo sapiens
Source: DisGeNET, all sources
Class: Neoplastic Process

Score 0.3 or more (9):
- CDKN1B (cyclin dependent kinase inhibitor 1B)
- MEN1 (menin 1)
- GNAS (GNAS complex locus)
- GH1 (growth hormone 1)
- PRL (prolactin)
- IGF1 (insulin like growth factor 1)
- DRD2 (dopamine receptor D2)
- AGTR1 (angiotensin II receptor type 1)
- DICER1 (dicer 1, ribonuclease III)

Score 0.1 to 0.3 (25):
- AIP (AHR interacting HSP90 co-chaperone)
- MSH6 (mutS homolog 6)
- EPCAM (epithelial cell adhesion molecule)
- MSH2 (mutS homolog 2)
- PRKAR1A (protein kinase cAMP-dependent type I regulatory subunit alpha)
- CDH23 (cadherin related 23)
- APC (APC regulator of Wnt signaling pathway)
- BMPR1A (bone morphogenetic protein receptor type 1A)
- CDK8 (cyclin dependent kinase 8)
- IDH1 (isocitrate dehydrogenase (NADP(+)) 1)
- IDH2 (isocitrate dehydrogenase (NADP(+)) 2)
- KRAS (KRas proto-oncogene, GTPase)
- MLH1 (mutL homolog 1)
- PIK3CA (phosphatidylinositol-4,5-bisphosphate 3-kinase catalytic subunit alpha)
- PMS1 (PMS1 homolog 1, mismatch repair system component)
- PMS2 (PMS1 homolog 2, mismatch repair system component)
- POMC (proopiomelanocortin)
- RPS20 (ribosomal protein S20)
- TGFBR2 (transforming growth factor beta receptor 2)
- USP8 (ubiquitin specific peptidase 8)
- FAN1 (FANCD2 and FANCI associated nuclease 1)
- MLH3 (mutL homolog 3)
- SEMA4A (semaphorin 4A)
- PCDH15 (protocadherin related 15)
- GPR101 (G protein-coupled receptor 101)

Score below 0.1, mostly text-mined (136):
SST, MMP9, AHR, MMP2, POU1F1, SLC20A1, TP53, CDKN2C, ESR1, EZH2, MGMT, MYC, NEUROD1, BRD2, SSTR2, STAT3, TGFB1, VEGFA, HMGA2, SIRT1, CD274, NR0B1, AKT1, ARG2, ASCL1,
ATR, CCND1, DDR1, CASP8, CASR, CCNB1, CD44, CDC25C, CHGA, CRK, MAPK14, CSF2, CTNNB1, DAXX, DNMT1, DNMT3A, EGF, EPHB2, ESR2, FGF2, FGF4, FGFR2, FGFR4, FOLR1, FSHR,
GLI2, GNA12, PRLHR, GRN, HIF1A, HLA-B, IGF1R, IL17A, LAMC2, LDHA, SMAD7, MAP6, MKI67, MMP14, MRC1, NEUROG1, NME1, NPY, NOTCH2, PLXNA2, PPARA, MAPK1, MAPK8, PVT1, RASGRF1,
SCP2, CXCL12, SDHB, SDHD, SLC2A1, SMS, SOX2, SSTR1, SSTR5, TERT, TIMP1, NKX2-1, TNF, AIMP2, ARID1A, KCNAB2, LGR5, NRP1, GRAP2, MAMLD1, SEMA3A, AGR2, SCGN, AHSA1, CHL1,
WIF1, MMRN1, SMUG1, RHBDD3, RNF19A, SNED1, POLDIP2, NEUROG3, PRLH, EGFL7, GDE1, DLL4, RNF31, MEG3, ASH1L, ACKR3, NDRG2, MIB1, NEUROG2, ESRP2, SOX7, AFAP1-AS1, COL6A6, RSS, P4HA3,
MIR106B, MIR130B, MIR152, MIR212, MIR23B, MIR34A, MIR148B, MIR378A, MIR543, IFNG-AS1, LOC110806263

Disease: Pituitary Adenoma
UMLS: C0032000
